Organism: Homo sapiens
Source: DSigDB
Evidence: kinase inhibitor profiling, Roche panel

Targets (3):
- GSK3B (glycogen synthase kinase 3 beta): Ki 10.0 nM
- MAPK8 (mitogen-activated protein kinase 8): Ki 3.98107 nM
- MAPK9 (mitogen-activated protein kinase 9): Ki 5.01187 nM

Compound: 4-anilinopyrimidine 8m
